developmental and epileptic encephalopathy 40
Rattus norvegicus, Alliance of Genome Resources disease annotations

A developmental and epileptic encephalopathy that has material basis in homozygous or compound heterozygous mutation in the GUF1 gene on chromosome 4p12.

Identifier: DOID:0080427
Synonyms: DEE40; early infantile epileptic encephalopathy 40; EIEE40; GUF1-RELATED CONDITION
Parent terms: is a early infantile epileptic encephalopathy; is a autosomal recessive disease; is a developmental and epileptic encephalopathy
Evidence codes: IEA electronic annotation

Associated genes (1):
- Guf1 (GTP binding elongation factor GUF1): implicated via orthology, IEA based on GUF1 (Hsa)
